Organism: Mus musculus
Source: Enrichr library TargetScan microRNA 2017
Set type: predicted targets of a microRNA
Resource: http://www.targetscan.org/

Genes (1713):
2510039O18Rik Aagab Aak1 Abat Abca1 Abcb1b Abcb9 Abcc1 Abcc4 Abcd1 Abcd2 Abcf2 Abcg4 Abhd10 Abhd12 Abhd17a Abhd2 Abi2 Abr Abtb1 Abtb3 Acan Acbd3 Acot11 Acox3
Acvr2a Acvr2b Adam11 Adam22 Adam32 Adamts15 Adamts5 Adamts7 Adat2 Adck1 Add3 Adgra1 Adipoq Adipor2 Ado Adprh Aen Aff3 Aff4 Agap1 Ager Agfg1 Agpat1 Agpat3 Aif1l
Akap1 Akr1b1 Akt1 Akt2 Aldh1l2 Aldh5a1 Alg1 Alg9 Amer1 Amigo2 Ammecr1l Amotl1 Amotl2 Ampd2 Angel1 Angpt1 Ank1 Ankfy1 Ankrd13b Ankrd17 Ankrd34b Ankrd44 Ankrd54 Ano1 Antxr1
Ap1s3 Ap2b1 Ap3b1 Ap3s2 Ap4e1 Apaf1 Apbb3 Apln Aplnr Apoc4 Appbp2 Aqr Arap2 Arel1 Arfgef2 Arg2 Arhgap1 Arhgap10 Arhgap22 Arhgap26 Arhgap32 Arhgef26 Arl15 Arl2bp Arl8b
Arpc5 Arrb1 Arrdc3 Arx Asap3 Asb1 Asb14 Asb6 Ascc2 Ash1l Asph Asphd1 Tat Atf3 Atf7 Atg14 Atg2b Atg4a Atp13a3 Atp2b2 Atp2b4 ATP5J2-PTCD1 Atp8b3 Atrn Atxn10
Atxn1l Atxn7l1 AW554918 B3galt5 B3gat1 B3gnt7 Baalc Bace1 Bace2 Bahcc1 Baiap2 Baz1b Baz2a Bbs4 Bcap31 Bcat1 Bcat2 Bckdha Bckdk Bcl2 Bcl2l11 Bcl2l13 Bcl2l15 Bcl6b Bcl9l
Bclaf3 Bcorl1 Bend2 Bend4 Bfar Bhlhe40 Bmp1 Bmp7 Bod1 Bora Brap Brix1 Btbd9 Btrc C10ORF76 C11ORF49 C11ORF86 C11ORF87 C12ORF49 C14ORF180 C15ORF38-AP3S2 C15ORF52 C16ORF52 C16ORF70 C16ORF82
C18ORF25 C1ORF21 C1qtnf1 C1QTNF8 C2cd2 C2ORF69 C2ORF71 C3ORF70 C4bp C4ORF26 C5ORF63 C6ORF120 C6ORF132 C6ORF222 C8ORF34 C8ORF58 C9ORF131 C9orf72 Ca12 Ca13 Cabp7 Cacna1b Cacna1h Cacnb3 Cadm2
Calm3 Camk2b Camk2d Camsap2 Capn2 Casc3 Casq2 Cbfa2t2 Cbfa2t3 Cbl Cbx1 Cbx2 Cbx6 Ccbe1 Ccdc110 Ccdc149 Ccdc181 Ccdc184 Ccdc191 Ccdc25 Ccdc40 Ccdc71l Ccdc88a Ccdc97 Ccnb1
Ccnd1 Ccng1 Ccser2 Cd164l2 Cd28 Cd300a Cd47 Cd6 Cd8a Cdc42bpa Cdc42ep3 Cdc42se1 Cdc50b Cdc73 Cdca3 Cdcp1 Cdh1 Cdh6 Cdk12 Cdk18 Cdk5rap2 Cdkl2 Cdrt4 Cdv3 Ceacam1
Cebpa Cebpe Celf1 Celf2 Celsr3 Cenpt Cep131 Cep164 Cep170 Cep350 Cep68 CES3 Cfap263 Chd5 Chdh Chi3l1 Chl1 Chmp2b Chmp7 CHRFAM7A Chrna2 Chrna4 Chrna7 Chst12 Chst14
Chst15 Ciao1 Ciapin1 Cideb Cilk1 Cipc Cisd1 Clcnka Cldn4 Cldn5 Clec16a Clec5a Clic5 Clip2 Clip3 Clmn Cln6 Cln8 Clybl Cmc4 Cngb1 Cnn1 Cnot6 Cntn2 CNTNAP5
Cog3 Col18a1 Col5a1 Colgalt2 Cops6 Coq7 Coro1c Coro2a Coro6 Cotl1 Cpa4 Cpeb1 Cpeb4 Cpne1 Cpsf7 Crbn Creb3l1 Crebl2 Crmp1 Crnkl1 Crppa Crtc3 Cs Csf2rb Csf3
Csmd2 Csnk1e Csnk1g1 Csnk1g2 Cst9 Cstf2t Ctbp1 Ctc1 Ctcf Ctdspl Ctif Ctnnbip1 Ctsd Cttn Cul2 Cux1 Cxcl2 Cxcl3 Cyb561a3 Cyb561d1 Cyb5b Cyld Cyp8b1 Cys1 Cysltr2
Cyth1 Dagla Dand5 Dapk2 Dbndd1 Dcaf5 Dcaf7 Dcbld2 Dclk1 Dclre1b Dcp2 Dctn5 Ddhd1 Ddit4l Ddr1 Ddx31 Ddx6 Dele1 Dennd1a Derl1 Desi2 Dexi Dgat2 Dgke Dgkg
Dgkq Dgkz Cit Dhrs9 Dhx33 Dhx35 Diaph3 Dicer1 Dido1 Dio3 Disc1 Dlg2 Dlgap2 Dlgap3 Dlx3 Dmrtb1 Dnah8 Dnajc5 Dnajc5g Dnal1 Dnase1l2 Dnd1 Dnm3 Dnmt3b Dok6
Dpf1 Dph1 Dpp6 Dpp8 Dpysl5 Drd2 Dscam Dsel Dsg1a Dtl Dtnb DUSP13 Dusp3 Dusp7 Dusp8 Dvl1 Dym Dync1li1 E2f4 Ears2 Ece1 Edem1 Edn3 Eefsec Eeig1
Efcab14 Efcc1 Efhd2 Efnb3 Efr3a Efr3b Efs Egfr Ehd1 Ehf Ehmt1 Eid2 Eif2s1 Eif4b Eif4e2 Eif4e3 Eif4ebp2 Eif4h Eif5a2 Elavl1 Elf4 Elfn1 Elfn2 Ell Elmod1
Elovl2 Elovl5 Eml4 Enah Enam Eno4 Enpep Entpd1 Entpd5 Entpd7 Entr1 Epb41l1 Epha10 Epha4 Epn1 Drc3 Erc1 Erc2 Ergic1 Erich3 Erich5 Erlin2 Ermap Esyt2 Etf1
Etnk1 Etnk2 Ets2 Etv3l Evi2b Evl Exoc7 F2rl1 F2rl2 F5 Fads6 Faim2 Fam107a Fam120a Fam120c Fam131b Fam167a Fam177a Fam219b Fam24b Fam3a Fam53c Fan1 Fasl Faxc
Fblim1 Fbln1 Fbxl18 Fbxl19 Fbxl8 Fbxo16 Fbxo28 Fbxo6 Fbxo7 Fbxw11 Fbxw4 Fcsk Ffar4 Fgb Fgf17 Fgfr3 Fhdc1 Fibcd1 Fignl2 Fkbp11 Flna Flvcr1 Flywch1 Fmnl3 Fnbp1l
Foxa3 Foxe3 Foxj3 Foxk1 Foxk2 Foxl1 Foxn3 Foxo3 Foxp2 Foxred2 Fras1 Frmd4a Fscn1 Fsd1l Furin Fut4 Fxyd2 FXYD6-FXYD2 Fyb2 G3bp1 Gab1 Gabbr2 Gabrb3 Gabre Gabrg2
Gadl1 Gal3st1 Galnt10 Gas7 Gatad2a Gbf1 Gbp5 Gcsh Gdap1l1 Gde1 Gdf11 Gdf6 Gfra1 Gga3 Ghrhr Gid8 Gigyf2 Git2 Gjd3 Gldn Gle1 Glis2 Glra2 Gls Gltp
Cycs Gm2a Gmeb2 Gna13 Gnaz Gnb1l Gnl1 Gnptab Golga2 Golph3 Gosr2 Gpatch3 Gpc1 Gpc4 Gper1 Gpr156 Gpr35 Gpr82 Gprin1 Gramd4 Grem1 Grik3 Grin2a Grin3a Grip2
Gripap1 Grm8 Grpel1 Gsg1l Gstm4 Gtf3c5 Gtpbp1 Guca2b Gzf1 H2bc21 H6pd Has2 Hcn3 Hdac4 Hdac8 Hectd4 Helz Hepacam Heyl Hhla1 Hif1an Hif3a Hip1 Hipk2 Hipk4
Hjv Hk1 Hkdc1 HLA-DPA1 Hmga1 Hnrnpul1 Cpd Hook3 Hoxb13 Hoxc13 Hpcal4 Hr Hras Hs6st1 Hspa12a Hspa8 Htr5a Htra2 Hunk Hycc1 Ica1 Icam2 Icosl Ier3 Iffo1
Ifitm10 Ifrd2 Igf1r Igf2 Igf2bp1 Igf2r Iglon5 Ikzf3 Il17ra Il17rd Il24 Il33 Il6ra Il6st Ildr1 Ildr2 Inf2 Inhbb Ino80d Ints4 Ints7 Ipo8 Ipo9 Iqce Iqsec1
Irag1 Irak4 Ireb2 Irf4 Isca1 Ism2 Itga10 Itga3 Itih5 Itpkc Itpr1 Iyd Jade1 Jag2 Jagn1 Josd1 Jpt1 Kalrn Kank2 Kat6b Kat7 Kazald1 Kazn Kcmf1 Kcne1
Kcnip1 Kcnj2 Kcnj9 Kcnk15 Kcnk7 Kcnn3 Kcnq1 Kctd10 Kctd15 Kctd16 Kctd17 Kctd2 Kctd21 Kctd4 Kctd5 Kdm2a Kdm4a Kdm5b Kdsr Khdc4 Khk KIAA0895 KIAA1324L Kif21b Kif23
Kif27 Kif5c Klf12 Klf13 Klf14 Klf3 Klf9 Klhdc7b Klhl12 Klhl15 Klhl20 Klhl21 Klhl25 Klhl30 Klhl32 Klhl40 Klhl42 Klhl5 Klk5 Kmt2d Kmt5a Krabd3 Krt222 Krt74 Krtap3-3
Ksr2 L1cam L2hgdh L3mbtl3 Lamp2 Lamtor4 Larp1 Lasp1 Lclat1 Ldb2 Ldlr Ldlrad2 Ldlrad4 Lemd3 Leng8 Letm1 Lgals8 Lgals9 LGALS9B LGALS9C Lhfpl2 Lhpp Lhx1 Lhx4 Lhx6
Lif Limd1 Lin28b Lin7a LINC00598 Lmln Lmtk2 Lmx1b Lonp2 Lpcat2 Lpin2 Lpin3 Lpp Lrat Lratd2 Lrch1 Lrit3 Lrp12 Lrp2bp Lrp3 Lrp8 Lrrc10b Lrrc14 Lrrc15 Lrrc38
Lrrc4 Lrrc55 Lrrtm1 Lsamp Lsm11 Lsm14a Lsm2 Lsmem2 Luc7l Luc7l2 Luzp1 Ly6d Lypd6 Lztr1 Maco1 Maneal Map3k13 Map3k21 Map3k7 Gck Mapda Mapk1 Mapk10 Mapkapk3 Mapre3
Marchf7 Marcks Marcksl1 Marf1 Mark1 Mark4 Masp1 Mat2a Mavs Mbnl1 Mcc Meaf6 Meak7 Mecp2 Med21 Med9 Megf10 Megf11 Mesp1 Mettl9 Mfap3 Mfap3l Mff Mfn2 Mfng
Mfsd2a Mgmt Mical3 Micu1 Micu3 Mid1ip1 Mif4gd Mipol1 Mkln1 Mlc1 Mllt1 Mllt11 Mlx Mlxip Mlycd Mmd2 Mme Mmp15 Mmp24 Mon2 Mospd2 Mpc2 Mpig6b Mpp2 Mpped2
Mprip Mrap2 Mrpl10 Mrps18a Mrps26 Mrtfb MS4A6A Msr1 Mtf1 Mtmr10 Mtmr9 Mtrr Mul1 Mxd1 Mybph Mycbp Mycl Myct1 Myef2 Myh15 Myh9 Myo18a Myo5a Myo5c Myocd
Myom1 Mysm1 Myt1 N4bp1 Naa15 Naa25 Naa40 Naa60 Nab1 Nagk Nalf2 Nanos2 Nanp Nat10 Nat8l Ncam1 Ncam2 Ncbp2 Nceh1 Nckap5 Nckipsd Ncoa1 Ncoa3 Ncoa5 Ncs1
Ndst4 Necap1 Necap2 Nedd9 Nefl Nek7 Nell1 Neo1 Nexmif Nfam1 Nfasc Nfe2l1 Nfe2l2 Nfia Nfic Nfx1 Nfyb Nhlrc4 Niban2 Nipal3 Nkain1 Nkain4 Nkd1 Nkd2 Nktr
Nlgn2 Nme9 Nnat Arc Nol6 Nolc1 Notch2 Notch3 Npas2 Npnt Nptx1 Npy2r Nr2f6 Tec Nr4a3 Sf1 Nrsn1 Nrxn2 Nsd2 Nt5dc3 Ntrk2 Ntrk3 Nucks1 Nudt10 Nudt16 Nudt18
Nudt4 Nufip2 Nup210 Nus1 Nxph3 Oas2 Odc1 Ola1 Olfml2a Onecut2 Oosp2 Ophn1 Oprl1 Id3 Or52b4 Orai2 Osbp Osgin1 Otof Otulin Ovca2 Ovgp1 Pacs1 Pacs2 Padi1
Paip2b Pald1 Palm Palm3 Pamr1 Pank1 Papolg Pag1 Parm1 Pate1 Pax7 Pax8 PBOV1 Pbx1 Pbx4 Pcbp2 Pcdh15 Pcdh17 Pcdh20 Pcdhb13 Pcsk2 Pcsk6 Pcsk7 Pdcd6ip Pdcl
Pde1a Pde4d Pde4dip Pde5a Pde7b Pdgfb Pdgfc Pdia4 Pdk2 Pdlim2 Pdpr Pds5a Pds5b Pdzd2 Pea15a Peak1 Peli2 Pepd Pex14 Pex26 Pgap6 Pgbd5 Pgk1 Pgm2l1 Pgm3
Pgp Pgr Phactr1 Phc3 Phf19 Phf20 Phf21a Phgr1 Phldb2 Phlpp2 Phox2b Phyhip Pi4kb Pigk Pigu Pik3c2a Pik3r5 Pip4k2c Pip5k1c Pirt Pitpnm3 Pla2g3 PLAC4 Plbd2 Plekha2
Plekhb1 Plekhg1 Plekhm2 Plekhm3 Plekho2 Plin1 Plxna4 Plxnb1 Plxnb2 Pml Pnkd Pnma2 Pnma3 Pnma8b Poli Polr1d Polr2f Pom121 POM121C Pomt2 Popdc1 Pou2f1 Pou5f1 Pou6f1 Ppara
Ppargc1a Ppl Ppm1a Ppp1r11 Ppp1r12b Ppp1r12c Ppp1r16b Ppp1r2 Ppp1r7 Ppp2r5c Ppp3ca Prdm1 Prdx6 Prelid2 Mbp Prickle2 Prkaa2 Prkar1a Prkcb Prkce Prkd3 Proser2 Prph2 Prr14l Prss12
Prss16 Prtg Prxl2b Prxl2c Psca Psd3 Psma4 Psmc2 Ptcd1 Tep1 Ptger3 Ptpdc1 Ptpn1 Ptpn11 Ptpn14 Ptpra Ptpre Ptprj Ptprt Pttg1ip Purb Pvrig Tns1 Qki Rab11fip5
Rab13 Rab1b Rab23 Rab24 Rab27a Rab34 Rab35 Rab3b Rab3d Rab5b Rab6b Rab8a Rabep1 Rabif Rad21 Rad21l Rad9b Raf1 Rag1 Rai14 Ralgapb Ralgps1 Ramp1 Ranbp10 Rap1gds1
Rapgef2 Rapgef5 Rapgefl1 Raph1 Rasgrp1 Rbfox2 Rbfox3 Rbm14 Rbm28 Rbpjl Rbx1 Rcan3 Rcbtb1 Rcor1 Rd3 Reck Recql5 Reep5 Rem2 Rer1 Rfwd3 Rgs3 Rhbdd1 Rhbdl1 Rhof
Rhog Rhou Ric3 Ric8b Rimkla Rin3 Riox2 Rlbp1 Rlim Rnaseh2c Rnf11 Rnf114 Rnf146 Rnf152 Rnf166 Rnf170 Rnf187 Rnf24 Ror1 Rora Rpa1 Rpgrip1l Rpp14 Rprm Rps6ka1 Rps6ka2
Rps6kl1 Rptor Rrp15 Rsbn1 Rtkn Rtkn2 Rtl5 Rtn4rl1 Rundc1 Runx1 Runx2 Rxra Cabp1 S1pr3 Sae1 Samd12 Samd14 Samd4 Samd4b Samhd1 Sap30l Sar1a Sarm1 Sash3 Sbk1
Sbspon Sc5d Scaf11 Scamp1 Scd1 SCD5 Scn2b Scn3b Scn4b Scrt2 Scube3 Sdhaf1 Sdhaf2 Sdk1 Sdr16c5 Sec14l1 Sec22a Sec62 Seh1l Sel1l Selenoi Sema3g Sema4c Sema6d Septin11
Septin8 Serinc5 Serpinb6a Serpinh1 Sertm1 Sesn2 Setbp1 Setd5 Setdb2 Sez6 Sft2d3 Sgcb Sh3bp5 Sh3bp5l Sh3gl1 Sh3gl3 Sh3glb1 Sh3pxd2a Sh3rf3 Sh3tc2 Shc3 Shisa6 Shisal1 Shpk Shroom2
Shroom3 Sik3 Sin3a Ski Sla2 Slc10a7 Slc12a8 Slc1a2 Slc22a23 Slc23a1 Slc24a2 Slc24a3 Slc24a4 Slc25a1 Slc25a10 Slc25a13 Slc25a23 Slc25a24 Slc25a25 Slc25a29 Slc25a37 Slc25a42 Slc25a44 Slc28a1 Slc2a1
Slc2a12 Slc30a8 Slc35c1 Slc35d1 Slc35e1 Slc36a2 Slc38a12 Slc40a1 Slc46a1 Slc47a2 Slc4a4 Slc4a9 Slc5a3 Slc60a1 Slc6a2 Slc6a3 Slc6a6 Slc7a11 Slc7a2 Slc9a9 Slco2b1 Slco3a1 Slco4c1 Slit1 Smad3
Smad4 Smad9 Smco3 Smim12 Smpx Smurf2 Snd1 SNHG28 Sntb2 Snx18 Snx30 Snx31 Snx32 Socs5 Socs6 Sohlh1 Son Sorcs1 Sox12 Sox14 Sox6 Sox7 Sox8 Sp1 SPATA12
Spata16 Spata2l Spats2 Spcs3 Specc1l Spi1 Spin1 Spmip8 Spred2 Sprtn Spsb2 Sptb Sptssb Src Srebf1 Add1 Srf Srrm4 Ssh1 Ssh2 St6gal1 St6gal2 St6galnac2 St7l St8sia2 Stard3
Stard9 Stc2 Stk32a Stk35 Stk38l Stn1 Strbp Strn4 Stub1 Stum Stx16 Stx17 Stx3 Stx6 Stx7 Stxbp5 Sun2 Suox Supt7l Susd4 Susd5 Svep1 Syde1 Syncrip Syne1
Syngap1 Synrg Sypl2 Sys1 Syt12 Syt2 Syt7 Szrd1 Tada2b Taf5l Taf9 Tagap Tango6 Taok1 Tbc1d13 Tbc1d14 Tbc1d2 Tbc1d20 Tbkbp1 Tbpl1 Tcf4 Tcf7 Tchh Tcof1 Tcp11
Tcta Tdp2 Tdrd9 Tdrp Teddm1a Tef Tenm1 Tenm4 Tent4a Tent5c Tex261 Tfeb Tff1 Tfrc Tgfbi Tgif2 Thap11 Thbs3 Themis Thoc3 Thtpa Thumpd3 Tigar Timm17b Timm23
Tjp2 Tle1 Tle3 Tlr8 Tmbim1 Tmbim6 Tmed10 Tmem108 Tmem120b Tmem121b Tmem127 Tmem130 Tmem138 Tmem151b Tmem164 Tmem181a Tmem184a Tmem192 Tmem201 Tmem216 Tmem217 Tmem232 Tmem245 Tmem255a Tmem40
Tmem63a Tmem63c Tmem86a Tmem87b Tmem8b Tmem97 Tmie Tmod1 Tmod2 Tmod3 Tmprss11d Tmprss12 Tmprss13 Tmprss3 Tmtc1 Tnfaip2 Tnfrsf19 Tnik Tnk2 Tnnt2 Tnpo2 Tnr Tnrc6b Tns3 Tns4
Tob2 Tom1l2 Topbp1 Tor1aip2 Tor3a TP53BP2 Tpcn2 Tpk1 Tpm4 Traf3ip2 Traf7 Tram2 Trappc6a Tril Trim33 Trim35 Trim37 Trim67 Trim9 Trio Trip4 Triqk Trp53 Trp53inp2 Trpc4ap
Trpm3 Trps1 Trpv6 Tsc1 Tsga10 Tspan13 Tspan14 Tspan33 Tspan4 Tspan9 Ttbk1 Ttc17 Ttc22 Ttll11 Ttll6 Ttpal Tub Tufm Tulp1 Tulp4 TVP23C-CDRT4 Txndc9 U2surp Ube2b Ube2h
Ube2k Ube2l6 Ube2q1 Ube2r2 Ube2s Ube3c Ublcp1 Ubp1 Ubr1 Ubr5 Ubr7 Ubxn2b Ubxn7 Uggt1 Uhmk1 Ulk2 Unc119 Unc119b Unc13b Unc5a Unc5c Upk3a Ush1g Uso1 Usp13
Usp14 Usp21 Usp28 Usp30 Usp32 Usp44 Usp45 Usp46 USP6 Utp25 Uty Uxs1 Vamp1 Vapb Vash1 Vasp Vat1l Vbp1 Vdr Vit Vps11 Vps53 Vsig1 Vsig10 Vsig10l
Vwa5b1 Wasf2 Wasf3 WASHC2A WASHC2C Wdr19 Wdr45b Wdr59 Wdtc1 Wfikkn2 Wipi2 Wnk3 Wnt4 Wnt7b Wscd1 Wscd2 Wt1 Xiap Xk Xpnpep3 Xpo1 Xpo4 Xylt1 Yaf2 Yap1
Yars1 Yipf3 Yipf4 Ypel4 Ywhaq Zbed4 Zbtb1 Zbtb17 Zbtb39 Zbtb44 Zc3h12a Zc3h13 Zc3h18 Zc3h7b Zcchc14 Zcchc24 Zdhhc15 Zdhhc2 Zdhhc20 Zdhhc22 Zdhhc3 Zdhhc5 Zdhhc7 Zer1 Zfand5
Zfhx3 Zfp182 Zfp217 Zfp341 Zfp365 Zfp41 Zfp46 Zfp507 Zfp518b Zfp523 Zfp641 Zfp661 Zfp704 Zfp746 Zfp768 Zfp771 Zfr Zhx3 Zic4 Zik1 Zkscan8 Zmym2 Zmym4 Zmynd11 ZNF275
ZNF282 ZNF395 ZNF398 ZNF764 ZNF831 Znfx1 Znrf1 Zswim4 Zxdc Zzef1

Gene set: mmu-miR-3085-5p
